Set: dermatitis
Species: Mus musculus (genes given as human orthologs)
Database: Harmonizome dataset MPO Gene-Phenotype Associations
Description: A skin disease characterized by itchy, erythematous, vesicular, weeping and crusting patches of skin. (Human Disease Ontology, DOID_2723)
Link: http://www.informatics.jax.org/searches/Phat.cgi?id=MP:0001194
Set type: phenotype
Association: gene-phenotype associations from phenotyping studies of knockout mice
Measurement: association by various assays depending on phenotype

Genes (58):
ACKR2, ADAM17, ALOX15, ARIH2, BLMH, BRCA1, CACNA1C, CARD11, CLPP, CTSE, CTSV, DIAPH1, DSC1, DSG4, ELOVL3, EREG, FADS2, FASLG, FLG, FOXO3, FOXP3, FTO, HIC1, IKBKG, IL36RN,
IRF2, ITGB2, ITGB3, KITLG, LORICRIN, MEFV, MME, MPZL3, MTA2, NDFIP1, NFKBIA, NFKBIZ, NLRP3, PKP3, PLCG2, POLB, RAG1, RAG2, REL, RELB, SH3BP2, SHARPIN, SLC30A4, TINF2, TMEM79,
TOM1L2, TOP3B, TRAF3IP2, TREX1, TRIM21, TRPV3, VDR, ZFP36
